amino sugar catabolic process
Escherichia coli K-12, Gene Ontology annotations

The chemical reactions and pathways resulting in the breakdown of any amino sugar, sugars containing an amino group in place of a hydroxyl group.

Identifier: GO:0046348
Synonyms: amino sugar breakdown; amino sugar catabolism; amino sugar degradation; aminosaccharide catabolic process; aminosaccharide catabolism
Parent terms: is a amino sugar metabolic process; is a carbohydrate derivative catabolic process
Child terms with annotated genes: N-acetylneuraminate catabolic process (10); fructosamine catabolic process (1); mannosamine catabolic process (1); glucosamine-containing compound catabolic process (5)
Aspect: biological process
Evidence codes: IBA biological aspect of ancestor; IDA direct assay; IEA electronic annotation; IMP mutant phenotype

Genes annotated directly (2):
- frlC (fructoselysine 3-epimerase): acts upstream of or within, IDA PMID:14641112
- murQ (N-acetylmuramic acid 6-phosphate etherase): acts upstream of or within, IMP PMID:15983044 | involved in, IEA; IBA

Further genes annotated to more specific terms (12):
- agaI (putative deaminase AgaI)
- chbG (chitooligosaccharide monodeacetylase ChbG)
- frlA (fructoselysine/psicoselysine transporter)
- nagA (N-acetylglucosamine-6-phosphate deacetylase)
- nagB (glucosamine-6-phosphate deaminase)
- nanA (N-acetylneuraminate lyase)
- nanE (putative N-acetylmannosamine-6-phosphate 2-epimerase)
- nanK (N-acetylmannosamine kinase)
- nanM (N-acetylneuraminate mutarotase)
- nanQ (N-acetylneuraminate anomerase)
- nanY (2,7-anhydro-N-acetylneuraminate hydratase)
- yieK (putative glucosamine-6-phosphate deaminase YieK)
